regulation of cell cycle
Homo sapiens, Harmonizome dataset GO Biological Process Annotations 2015

Any process that modulates the rate or extent of progression through the cell cycle. (Gene Ontology, GO_0051726)

Link: http://amigo.geneontology.org/amigo/term/GO:0051726
Set type: biological process

Genes (846):
AURKAIP1, LEMD3, NBN, ANAPC5, CDK2, INCA1, ING4, LATS1, TGFA, CTNNB1, BTG3, MS4A3, HDAC1, CCNF, OVOL1, KNTC1, FHL1, AKT2, PRKACA, STAT5A, DTL, PKP4, PSMD7, AURKC, TGFB1,
TPX2, EPGN, CDC23, FGF10, BCL2L11, CDC5L, CITED2, DYNC1LI1, MED1, PDPN, TRRAP, DDB1, RARA, MIF, CAMK2B, RCC2, BCCIP, STXBP4, CYLD, VPS4A, PTPN3, OR1A2, BLM, KIF3B, PSME2,
ESX1, CCNB3, PDE3A, ABL1, INHBA, CDC45, PRKAB2, SPDYA, PSMB9, PSMC4, TGFBR1, WNT9A, SMC5, PRCC, DLG1, CILK1, THOC5, THOC1, RINT1, BRCA2, DICER1, JUND, MYBL2, FGFR1, JMY,
UBA52, CDK7, CDC7, CCP110, PAFAH1B1, HSPA2, FBXW7, IGF1R, SPAST, MRE11, INHA, BUB1, MAP3K20, RAD1, EZH2, C6orf89, CCNH, HHEX, CDC20, CYP1A1, KIF14, FBXO31, CUL3, PRKAA1, PIN1,
GTF2H1, DST, RHNO1, RB1, CSNK2A2, CHEK1, MAD2L1BP, PSMD11, BOP1, MX2, BID, FBXO5, CCNI, ZNF655, MSX1, TPR, USP47, SCRIB, TOM1L2, MYOCD, CHMP1B, SIRT1, AURKA, STIL, STAT5B,
NEK11, MASTL, CDKN3, BTG4, ANLN, IL12B, ANAPC10, CAB39, CHMP4C, PSMD4, CDT1, HRAS, ILKAP, USP19, BEX2, MAPRE3, PRKAG1, PDCD6IP, TP73, RPRD1B, KCNA5, CKS2, HDAC8, CD28, SAE1,
MFN2, HSF1, PROX1, TAOK3, UHMK1, PRKACB, NANOS2, BRCA1, MYC, MUC1, ZWINT, DRD3, SENP6, MSX2, PSMA2, FOXC1, CCNC, BTC, PSMB4, FAP, KLLN, BCL2, NME6, BRD7, SETMAR,
PSMF1, CDK13, HORMAD1, PLK2, PRMT5, BIRC2, RGCC, RHEB, KCNH5, CAMK2D, XPC, TRIM35, CCN2, CDC37, IL12A, PGGT1B, PHOX2B, CDKN2C, PSMA7, CEBPA, CDK14, PSMC2, COP1, MBD4, CCNDBP1,
RBL2, RAD9A, FZD3, MACF1, HPGD, FGF8, PLK5, SOX11, TP53INP1, GPR3, SPHK1, ERCC3, PIM3, CDK5RAP2, SVIL, GAS2, PKN2, PER2, NUSAP1, PSMC6, CDKL3, HMGN5, EDN3, HACD1, CGREF1,
RAB11A, RACGAP1, ASCL1, CXCR5, AFAP1L2, RNF112, CCNQ, HCFC1, ANXA1, DDIAS, CDK8, PPP1R15A, DUSP1, TTK, FGFR2, MOK, SON, PSMB10, E2F8, KAT2B, COPS5, MOS, TERF1, ROCK2, VASH1,
TERF2, CENPF, PRR11, HES1, CRADD, EIF4G2, CDCA5, RUNX3, NR4A3, TEX14, CDC42, TP53, EGF, WNT4, TRNP1, MRGPRX2, NOTCH2, NEUROG1, PPM1G, CCNK, INO80, PRPF40A, ATF2, ID3, LRP5,
YY1AP1, MAEA, TIMP2, CCNB2, RNASEH2B, CTDSP2, MNT, SH2B1, CDK11A, UBE2D1, CDC16, PIM1, RBBP4, PCLAF, BAD, ADCYAP1, SMC1A, RNF167, ZFYVE19, KIF23, BAX, NSMCE2, LSM10, LSM11, UBE2B,
PLAGL1, FIGNL1, CTBP1, GADD45G, CDC27, MEN1, CCNT2, IL1B, PSMB5, KANK2, PBX1, HBP1, FASTKD4, GPER1, GAS1, PRDM4, THBS1, ZFHX3, UBE2E2, CTC1, RPA3, CDKN2B, TGFB2, TACC3, MLF1,
PDGFRB, NUDT16, CETN2, DYNLT3, CPAP, CDC73, CEP131, INSR, SART1, CCNE1, PPP1R13B, ATP2B4, CDK17, MDC1, DACT1, SBDS, USP2, FOXM1, WNT10B, GADD45B, PPP1R9B, IRF6, LIN54, AURKB, CHMP2B,
TAS2R13, PLK4, GTSE1, TCF7L2, MCPH1, RAB6C, WIZ, MAP9, PHIP, RPTOR, ID2, LILRB1, PSMD10, EIF4EBP1, NEK2, CSPP1, CDK20, CHFR, BRINP3, NABP2, ENTR1, EGFR, CDK5R2, UBC, TSG101,
TOP2A, PSMA3, SPIN2A, TBX3, TP63, AK1, RCC1, OSM, KIF20B, BMP7, DAPK3, XPO1, SFRP1, TNF, ADARB1, AXIN2, TMEM67, SSTR5, DAZL, JUNB, CCNA2, SOX2, SMARCA4, PRKCA, LRP6,
NANOG, EP300, PSMA5, CDKN1A, OR2A4, FZR1, STK11, RPS15A, USP17L2, TRIM36, PLRG1, RNF20, DIRAS3, SUSD2, SMAD3, NR2F2, CEP76, CDC25C, CHMP1A, IER3, ZNF207, PSME1, BCL2L1, BIN1, WDR6,
FOSL1, IFNG, GAS2L3, CCAR2, TMEM8B, CDK11B, FOXN3, TSPYL2, RAD51B, ZNF16, PHACTR4, TRIM37, E4F1, MYBBP1A, TAS1R2, CCNG2, CDC6, CAV2, MNAT1, CUL5, PIM2, GPR15LG, PSMD9, PA2G4, SPIN2B,
VPS4B, NANOS3, CDK4, TMOD3, ERN1, CASP3, GBF1, IGF1, ANAPC4, ANAPC11, TRIM32, CCNL1, SYF2, RASSF1, MAP10, PTPN6, PRKDC, STRADA, PSMD14, UBA3, PSMB11, RNF4, CAB39L, DAB2IP, PRKCE,
ANAPC2, GAS7, BRD4, HEXIM1, ZNF268, SOX15, ANKRD17, MYOG, ZNHIT1, INSM1, APBB1, LIN9, APBB2, PTPN11, CDKN2D, PLCB1, BIRC6, E2F1, CDK1, PSMD3, PSMA8, BUB3, CUL1, NEK6, RPS27A,
DMRT1, CCNY, TIPIN, RFWD3, THAP1, SESN1, UBE2C, FEM1B, BRINP1, SENP2, RPRM, CDK16, PPP1R1C, TOM1L1, NEK7, SIX3, PSME4, PSMD12, IGF2, NDRG1, USP44, CTCF, GEN1, FOXO4, JADE1,
GTPBP4, E2F2, MAPK12, GAS2L2, DDX3X, CDKL2, PSMD2, HUS1B, SLC6A4, TARDBP, PSMB1, ITGB1, AIF1, CDKL1, TAL1, NEUROD1, TTC28, APP, SGSM3, E2F7, RBL1, RPS6, PSMB6, TICRR, PPM1A,
CCNB1, MTBP, CRY1, OBSL1, HDAC2, IL1A, CLIC1, CDC26, PRKAR1A, PTGS2, CDKN2A, LIF, CUL4B, MYO16, PSMA6, CCNT1, BBS4, HUS1, KIF11, INTS3, GATA6, PSMD13, CRLF3, GML, TRIM21,
MAD1L1, CUL2, ZNF830, NEK10, TNFAIP3, CDK10, ANAPC15, PKHD1, CENPE, RHOA, CCND1, SKIL, RAD51C, PLK1, MAGI2, BMP4, PTPRK, MAP2K1, SPATA22, SKP2, PSMB8, STAG2, BORA, EIF4E, CENPV,
DBF4B, PRDM9, RAD17, MECOM, TJP3, LIN37, FGFR3, RRP8, CCNYL1, NPR2, PSMA1, MLXIPL, DUSP3, MAP2K6, PRKAB1, PSMB7, RACK1, SOX4, DRD2, RPS6KA2, CGRRF1, PKD2, BTRC, MEPCE, PRKAG3,
PRMT2, PCID2, ILK, E2F5, CSNK2A1, ZNF703, FBXO7, CDK18, THAP5, PLAAT3, TSC1, HEPACAM, PSMC3, GIGYF2, BARD1, PSME3, NLE1, ECT2, BRINP2, PSMD1, ALOX15B, IRF1, TAF6, JUN, GAS2L1,
PTCH1, UBB, DOT1L, WAPL, SRSF5, STRADB, SIN3A, HIPK2, PSMB2, TSC2, NKX3-1, UHRF2, PKD1, PARP3, NPPC, TOP2B, DDIT3, CUL9, CDK5R1, GAS6, ATM, RHOB, FOXA1, HMGA2, LATS2,
ZW10, PSMD6, PSMC1, APC, CXCL8, DLGAP5, HERC5, CCND3, CDKL4, RPS6KB1, CTDSPL, PTPRC, MADD, LIN52, GIT1, DHCR24, TP53BP2, TRIAP1, HASPIN, SIRT2, SERTAD1, SFN, UBE2E1, ERN2, CDK5RAP1,
GIPC1, PIDD1, CHEK2, NUBP1, NAE1, CUL7, APEX1, WEE2, PSMG2, ECD, FBXO43, ERCC2, HOXA13, NABP1, CCNL2, FYRD1, MACROH2A1, WNT5A, PID1, CDK5, ANAPC7, KLHL21, NPM2, SPICE1, MCIDAS,
PRNP, NGF, NR2E1, PSMD8, BMAL1, CHMP2A, CHORDC1, PRKAG2, PNPT1, NUPR1, NUP214, XRCC3, KLHL22, PRKAA2, CDKN1B, CLSPN, ESPL1, TXLNG, PIWIL2, CTDSP1, WEE1, PSMC5, PDCD4, AATF, RPA2,
SOX9, MED25, ZBTB17, SLFN11, GATA3, GADD45A, SRC, CUL4A, CDK3, MAD2L1, CDC25A, MDM4, HSPA8, CHMP4B, CCND2, RPS27L, PML, LCMT1, BMP2, CCNG1, PSMD5, GADD45GIP1, INS, CDKN1C, BECN1,
CCNE2, CDK9, PTEN, TFAP4, RXFP3, CDC25B, CALR, SRPK2, PDGFB, EDN1, CIT, BAP1, ANAPC1, ATRX, CCNA1, IFNW1, AKT1, DDX39B, CCPG1, RNF40, CDK6, CASP2, NGFR, ADAM17, CDC123,
L3MBTL1, HTRA2, MSH2, CDK19, FLCN, PSRC1, GRK5, ASNS, C10orf90, BUB1B, PSMA4, KHDRBS1, PKIA, BAK1, INTS13, CDK15, SMC3, PDXP, SLC25A33, PRPF19, STRA8, MAK, NPM1, MDM2, PLK3,
CDKL5, MAD2L2, CHMP5, KMT2E, CKS1B, USP22, CDK12, PES1, PSMB3, CNPPD1, GMNN, HDAC3, ZWILCH, SIPA1, CCDC8, BCR, NACC2, HEXIM2, PKMYT1, EREG, CDK5RAP3
